Organism: Mus musculus
Source: CellMarker 2.0
Tissue: Ventromedial hypothalamus (VMHvl)
Condition: normal

Marker genes (1):
- Gja1 (gap junction protein, alpha 1): experiment (PMID 31626771)

Cell type: Astrocyte, Ventromedial hypothalamus (VMHvl)
Cell Ontology: CL:0000127
Papers: Multimodal Analysis of Cell Types in a Hypothalamic Node Controlling Social Behavior. Cell 2019 (PMID 31626771)
